17002788-Table2
Homo sapiens, Harmonizome dataset GeneSigDB Published Gene Signatures

Study: PMID:17002788
Link: http://genesigdb.org/genesigdb/signaturedetail.jsp?signatureId=17002788-Table2
Set type: PubMedID
Association: gene-PubMedID associations by PubMedID of publication reporting gene signature
Measurement: association by data aggregation

Genes (22):
- MEIS1 (Meis homeobox 1)
- PBX1 (PBX homeobox 1)
- DSC3 (desmocollin 3)
- CTDSPL (CTD small phosphatase like)
- NONO (non-POU domain containing octamer binding)
- MED12 (mediator complex subunit 12)
- WNT16 (Wnt family member 16)
- LAMP5 (lysosome associated membrane protein 5)
- SPATS2L (spermatogenesis associated serine rich 2 like)
- TFEB (transcription factor EB)
- MBNL1 (muscleblind like splicing regulator 1)
- TRAT1 (T cell receptor associated transmembrane adaptor 1)
- ECM1 (extracellular matrix protein 1)
- IGF2BP2 (insulin like growth factor 2 mRNA binding protein 2)
- CD3D (CD3 delta subunit of T-cell receptor complex)
- PON2 (paraoxonase 2)
- PHB1 (prohibitin 1)
- ABL1 (ABL proto-oncogene 1, non-receptor tyrosine kinase)
- HUWE1 (HECT, UBA and WWE domain containing E3 ubiquitin protein ligase 1)
- CPEB2 (cytoplasmic polyadenylation element binding protein 2)
- DOCK11 (dedicator of cytokinesis 11)
- KCNN1 (potassium calcium-activated channel subfamily N member 1)
